nuclear migration along microtubule
Caenorhabditis elegans, Gene Ontology annotations

The directed movement of the nucleus along microtubules within the cell, mediated by motor proteins.

Identifier: GO:0030473
Synonyms: microtubule cytoskeleton-dependent nuclear positioning; microtubule cytoskeleton-dependent nucleus positioning; microtubule-dependent nuclear positioning; microtubule-dependent nucleus positioning; microtubule-mediated nuclear migration; nuclear migration, microtubule-mediated
Parent terms: is a nuclear migration; is a organelle transport along microtubule
Aspect: biological process
Evidence codes: IBA biological aspect of ancestor; IMP mutant phenotype; NAS non-traceable author statement

Genes annotated directly (12):
- arp-1 (Actin): involved in, IBA
- bicd-1 (Protein bicaudal D homolog): involved in, NAS PMID:20005871
- dlc-1 (Dynein light chain 1, cytoplasmic): involved in, NAS PMID:20005871
- dnc-2 (putative dynactin subunit 2): involved in, IBA
- egal-1 (Egalitarian protein homolog): involved in, NAS PMID:20005871
- F42C5.9 (PH domain-containing protein): involved in, IBA
- klc-2 (Kinesin light chain): involved in, IMP PMID:19605495
- lmn-1 (Lamin-1): involved in, IMP PMID:25057012
- samp-1 (Transmembrane protein 201 homolog): involved in, IMP PMID:25057012; IBA
- unc-116 (Kinesin heavy chain): involved in, IMP PMID:19605495
- unc-83 (KASH domain-containing protein;Nuclear migration protein unc-83): involved in, IMP PMID:16481402; IMP PMID:19605495
- unc-84 (Nuclear migration and anchoring protein unc-84): involved in, IMP PMID:16481402; IMP PMID:25057012

Complexes and other annotated entities (3):
- Kinesin I motor complex, klc-2 variant: involved in, IMP PMID:19605495
- unc-83-unc-84 LINC complex: involved in, IMP PMID:16481402
- bicd-1-dlc-1-egal-1 microtubule-associated dynein motor complex: involved in, NAS PMID:20005871
